# MKNK2

Organism: Homo sapiens
Source: Harmonizome dataset Pathway Commons Protein-Protein Interactions
Set type: interacting protein
Association: protein-protein associations from low-throughput or high-throughput protein-protein interaction data
Measurement: association by data aggregation

MAP kinase interacting serine/threonine kinase 2. This gene encodes a member of the calcium/calmodulin-dependent protein kinases (CAMK) Ser/Thr protein kinase family, which belongs to the protein kinase superfamily. This protein contains conserved DLG (asp-leu-gly) and ENIL (glu-asn-ile-leu) motifs, and an N-terminal polybasic region which binds importin A and the translation factor scaffold protein eukaryotic initiation factor 4G (eIF4G). This protein is one of the downstream kinases activated by mitogen-activated protein (MAP) kinases. It phosphorylates the eukaryotic initiation factor 4E (eIF4E), thus playing important roles in the initiation of mRNA translation, oncogenic transformation and malignant cell proliferation. In addition to eIF4E, this protein also interacts with von Hippel-Lindau tumor suppressor (VHL), ring-box 1 (Rbx1) and Cullin2 (Cul2), which are all components of the CBC(VHL) ubiquitin ligase E3 complex. Multiple alternatively spliced transcript variants have been found, but the full-length nature and biological activity of only two variants are determined. These two variants encode distinct isoforms which differ in activity and regulation, and in subcellular localization. [provided by RefSeq, Aug 2011] (NCBI Entrez Gene Database, 2872)

Genes (45):
- BMPR1B (bone morphogenetic protein receptor type 1B)
- CCDC8 (coiled-coil domain containing 8 subunit of 3M complex)
- CNBP (CCHC-type zinc finger nucleic acid binding protein)
- CUL2 (cullin 2)
- EEF2 (eukaryotic translation elongation factor 2)
- EIF4E (eukaryotic translation initiation factor 4E)
- EIF4G1 (eukaryotic translation initiation factor 4 gamma 1)
- ELAVL1 (ELAV like RNA binding protein 1)
- ESR1 (estrogen receptor 1)
- ESR2 (estrogen receptor 2)
- IQGAP1 (IQ motif containing GTPase activating protein 1)
- LRRK2 (leucine rich repeat kinase 2)
- MAP2K3 (mitogen-activated protein kinase kinase 3)
- MAPK1 (mitogen-activated protein kinase 1)
- MAPK11 (mitogen-activated protein kinase 11)
- MAPK12 (mitogen-activated protein kinase 12)
- MAPK13 (mitogen-activated protein kinase 13)
- MAPK14 (mitogen-activated protein kinase 14)
- MAPK15 (mitogen-activated protein kinase 15)
- MAPK3 (mitogen-activated protein kinase 3)
- MAPK6 (mitogen-activated protein kinase 6)
- MAPK7 (mitogen-activated protein kinase 7)
- MAPK8 (mitogen-activated protein kinase 8)
- MAPKAPK2 (MAPK activated protein kinase 2)
- MAPKAPK3 (MAPK activated protein kinase 3)
- MARCKSL1 (MARCKS like 1)
- MAZ (MYC associated zinc finger protein)
- MKNK1 (MAPK interacting serine/threonine kinase 1)
- NEB (nebulin)
- NRF1 (nuclear respiratory factor 1)
- OBSL1 (obscurin like cytoskeletal adaptor 1)
- PLA2G4A (phospholipase A2 group IVA)
- RBX1 (ring-box 1)
- RPL7A (ribosomal protein L7a)
- RPS6KA4 (ribosomal protein S6 kinase A4)
- RRP1B (ribosomal RNA processing 1B)
- SFPQ (splicing factor proline and glutamine rich)
- SPRY2 (sprouty RTK signaling antagonist 2)
- SRPK1 (SRSF protein kinase 1)
- TCEAL1 (transcription elongation factor A like 1)
- TGFBR1 (transforming growth factor beta receptor 1)
- UBC (ubiquitin C)
- USP11 (ubiquitin specific peptidase 11)
- VBP1 (VHL binding protein 1)
- VHL (von Hippel-Lindau tumor suppressor)

Link: http://www.ncbi.nlm.nih.gov/gene/2872
